Organism: Drosophila melanogaster
Source: Alliance of Genome Resources disease annotations
Evidence codes: IEA electronic annotation

Associated genes (1):
- Ras85D (Ras oncogene at 85D): implicated, CEA (P{UAS-Ras85D.N17}unspecified) PMID:32360730; CEA (P{TRiP.HMS01294}unspecified) PMID:32360730; CEA (P{UASp-Ras85D.V152G}unspecified) PMID:32360730 | implicated via orthology, IEA based on KRAS (Hsa), Kras (Mmu)

Disease: Noonan syndrome 3
A Noonan syndrome that has material basis in heterozygous mutation in the KRAS gene.
Identifier: DOID:0060581
Synonyms: NS3
Parent terms: is a autosomal dominant disease; is a Noonan syndrome
